Experiment (factor, cell type, genome): FOSL2 MCF7 HG19
Species: Homo sapiens
Database: ChEA3, ENCODE ChIP-seq library
Content: genes bound by the factor in one ENCODE ChIP-seq experiment

Putative targets (300):
ABCA12 ABCA15P ADGRF1 ADGRF2P ADGRF4 ADIPOR1 AGAP11 AGR2 AHI1 AHI1-DT AHNAK ALOXE3 AMHR2 ANKRD1 ANKRD2 ANKRD22 ANLN ANXA1 ANXA11 ANXA3 APOBEC3B AQP5 ARAP2 ARHGEF6 ARL14
ATG14 ATG9B AXIN2 AZIN1 BATF BCAR1 BCL10 BCL3 BCL9 BCL9L BFSP1 BHLHE41 CAP2 CAPN8 CASKIN2 CCDC159 CD14 CD164 CDC42BPG CENATAC CHI3L2 CLCF1 COQ8B CST6 CTNNA1
CTNNAL1 CTTN CUEDC1 DAGLB DHX32 DMPK DNAJC5B DSTN EFNA1 EFR3B EHMT1 ELF1 EMP3 EPB41 EPCAM ERBB3 ESYT3 EXOC6B EZR F3 FADD FAM131A FAM184A FBXO5 FER1L4
FHIP2A FKBP2 FMO9P FOSL2 FOXA1 FPGS GADD45A GARIN2 GGCT GLI3 GLRX3 GPNMB GPR87 GREB1 GSPT1 GTF2IRD1 GTF3A GUCA2A HCFC1R1 HDAC7 HELZ HEXB HSPA5 HSPB1 ICA1
IKBKG INHA IRF2BP2 ISG20 ITGA2 ITGA5 ITGB2 ITPKC KCTD20 KIAA0319 KIAA0513 KLF6 KLHL40 KLHL41 KLK6 KPNA7 KRT18 KRT19 KRT5 KRT8 KRT80 LAMB3 LDB3 LDLRAD1 LGALSL
LINC00239 LMNA LNX2 LOXL4 LRATD2 LTBP3 LY6D LYPD1 LYPD3 MACC1 MAFK MAP1S MAP7D1 MAPK10 MAPK6 MATCAP2 MBNL1 MCC MCM4 MDC1 MEGF6 MELTF MIAT MICALL2 MIR155
MIR21 MIR3148 MIR3926-1 MIR3926-2 MIR4289 MIR4472-2 MIR4492 MIR4505 MIR4648 MIR4669 MIR4713 MIR4761 MIR548AD MPV17 MRPL46 MRPS11 MS4A7 MYH16 MYL6B MYO6 NACA4P NCKAP1 NEK6 NEU1 NIBAN2
NOCT NR1D1 NUAK1 OBSL1 PADI3 PAFAH1B2 PALM2AKAP2 PARP4 PCYT2 PDLIM2 PDZK1 PEX13 PKP3 PLA2G2F PLD1 PLS1 POGLUT3 POLD4 POLG2 POLR1D POLR1G PPP1R13L PPP2R5B PRECSIT PRELID1
PRKDC PRSS22 PSME4 PTGR1 PTPRE PTPRH PUS10 PXT1 RAB24 RAB39B RAET1L REPIN1 RHCG RHOBTB2 RIMKLA RIN1 RPN2 RRAS RTN4 S100A10 S100A12 S100A2 SAMD9 SCAF1 SCARNA27
SCRN1 SDR16C5 SEMA3C SERINC5 SERPINA3 SFN SGMS1 SGMS2 SH2D3A SHC3 SHC4 SHTN1 SIT1 SLC20A1 SLC22A4 SLC25A24 SLC25A45 SLC7A2 SLC9A8 SLFN12 SNORA11B SNORA17A SNORA17B SNORD45B SNUPN
SPATA12 SPINT1 SPRR1B SPTBN2 SRI STAT6 STK40 STX3 TACSTD2 TAFAZZIN TAGLN2 TCEANC TENT5B TES TFF1 THOC6 TJP2 TM4SF4 TMEM105 TMEM156 TMEM184A TMEM205 TMEM65 TNFAIP3 TNFRSF12A
TOR1AIP2 TRIB1 TSEN54 TUBA1C TUBB3 UBALD2 UBC UFL1 UGT1A6 UNC13D UPP1 VAMP5 VIPR1 VTRNA1-1 VTRNA1-2 WDR31 YAP1 ZBTB7B ZKSCAN1 ZMYND11 ZNF219 ZNF367 ZNF702P ZSCAN31 ZYX
